# galactose catabolic process

Organism: Aspergillus nidulans FGSC A4
Source: Gene Ontology annotations
Aspect: biological process
Evidence codes: IBA biological aspect of ancestor; IMP mutant phenotype

The chemical reactions and pathways resulting in the breakdown of galactose, the aldohexose galacto-hexose.

Genes annotated directly (5):
- ANIA_00194 (protein lacC): involved in, IBA
- ANIA_04957 (galactokinase galE): acts upstream of or within, IMP PMID:14624333
- ANIA_10550 (Zn(II)2Cys6 transcription factor): acts upstream of or within, IMP PMID:26580075
- lacA: involved in, IBA
- lacB: involved in, IBA

Further genes annotated to more specific terms (3):
- ANIA_06182 (UDP-glucose:hexose-1-phosphate uridylyltransferase)
- ANIA_03432 (uncharacterized protein)
- ANIA_03184 (aldose epimerase family protein)

Identifier: GO:0019388
Synonyms: galactose breakdown; galactose catabolism; galactose degradation
Parent terms: is a galactose metabolic process; is a hexose catabolic process
Child terms with annotated genes: beta-D-galactose catabolic process via UDP-galactose, Leloir pathway (3)
